Organism: Mus musculus
Source: Alliance of Genome Resources disease annotations
Evidence codes: IEA electronic annotation

Associated genes (1):
- Plekhg5 (pleckstrin homology and RhoGEF domain containing G5): implicated via orthology, IEA based on PLEKHG5 (Hsa)

Disease: Charcot-Marie-Tooth disease recessive intermediate C
A Charcot-Marie-Tooth disease intermediate type that has material basis in homozygous or compound heterozygous mutation in the PLEKHG5 gene on chromosome 1p36.
Identifier: DOID:0110198
Synonyms: autosomal recessive intermediate Charcot-Marie-Tooth disease type C; CHARCOT-MARIE-TOOTH NEUROPATHY, RECESSIVE INTERMEDIATE C; CMTRIC; RI-CMTC; RI-CMT type C
Parent terms: is a Charcot-Marie-Tooth disease intermediate type; is a autosomal recessive disease
